# Hyperuricemia-pulmonary hypertension-renal failure-alkalosis syndrome

Organism: Homo sapiens
Source: Orphanet rare diseases and associated genes

A rare, genetic, mitochondrial disease characterized by early-onset progressive renal failure, manifesting with hyperuricemia, hyponatremia, hypomagnesemia, hypochloremic metabolic alkalosis, elevated BUN and polyuria, associated with systemic manifestations which include pulmonary hypertension, failure to thrive, global developmental delay, hypotonia and ventricular hypertrophy. Additional features include prematurity, elevated serum lactate, diabetes mellitus and, in some, pancytopenia.

Associated genes (1):
- SARS2 (seryl-tRNA synthetase 2, mitochondrial): disease-causing germline mutation(s) (loss of function), PMID:21255763

Identifier: ORPHA:363694
Parent terms: is a Mitochondrial disorder due to a defect in mitochondrial protein synthesis; is a Genetic renal tubular disease; is a Syndrome with pulmonary hypertension as a major feature; is a Rare renal tubular disease; is a Rare disorder potentially indicated for kidney transplant
